# NCI-H446

Organism: Homo sapiens
Source: Enrichr library DepMap CRISPR GeneDependency CellLines 2023
Set type: genes whose CRISPR knockout reduces the fitness of a cancer cell line
Resource: https://depmap.org/

Genes (445):
HAPSTR1, HNRNPA2B1, LACTB, CDK8, NFIB, PRDX2, TAP1, WDR44, KDM5A, MT1G, PRCC, ZNF469, DDN, RMND5A, RNF150, MFNG, MTDH, SLC16A1, GSDMB, ANKRD17, TLN1, PDE12, SLC2A1, TWF1, ATP23,
ASCL5, TAS2R46, PPP4R3B, CSH2, HES3, NDUFB8, MZF1, FAF2, NFRKB, BLTP2, RRAGA, EIF2AK3, PGP, DNAJC30, XKR7, KREMEN2, DLX5, RTN4IP1, NPPC, TMEM214, RAC3, ZNG1A, H2AC8, TEPSIN, ASPM,
ARID4B, DENND4B, LAMTOR4, HJV, MRPL19, SEPHS2, UAP1, SEC62, EXOC8, CERCAM, SFTPB, C1orf122, GPI, GLRX5, STAMBP, RHOF, MARCHF9, LTB4R, HOXD13, IMMT, ZBTB39, FAM228A, METTL17, MRPL50, KLF16,
DLST, SLC4A7, NDUFS2, KEAP1, SGCA, COX18, CCDC12, SPTSSA, DPM3, DPPA2, TADA2A, UCN, PCM1, RPE65, MRPS31, UQCR10, UFM1, VPS54, KCNJ9, RPUSD4, C19orf47, MIP, NUP35, CARM1, SNAP29,
FOSL2, ATF1, NGRN, COPS9, TIMM21, PEX1, NDUFB6, RSAD1, CEP295, BCAP31, NSD1, MLX, DDA1, ME2, NDUFS3, CCDC38, TAMALIN, LLPH, NEMF, ASF1A, CNOT9, CXXC1, MARCHF5, ERCC6L2, VPS36,
COXFA4L2, COX11, NFYA, COQ2, PDCD6IP, LTAP1, RANBP1, PDS5A, CNIH4, PFDN4, TAF1D, ALKBH7, SLC25A5, MRM2, UBIAD1, HARS2, UMPS, RAB4A, P4HTM, ABHD11, C17orf58, ZACN, PYURF, POLE3, DAND5,
UQCRB, SETD1B, ASCC1, ASB6, CRYGD, NDUFC1, CR1L, TOX4, ZNF511, MIPEP, SPAG4, HSD17B10, TPH2, DNAJA1, FERMT2, TLCD1, ANP32E, RPUSD3, SOWAHC, NSMCE1, FOXO3, WWTR1, TRIM61, NDE1, NDUFA6,
EPC2, NF2, ACHE, ANKRD49, SLC12A8, CHTF18, LRRC71, SLC39A10, NOA1, CDH24, ASCC3, MRPL54, CCDC43, CDK5RAP3, TEKT2, TAFAZZIN, ATP5MG, C1orf56, PAQR3, RAP2A, POLE4, PPP4R3A, NUDT17, MICOS10, OR4K1,
ARMC6, UBA6, AQP6, NFKBIE, MRPL58, PHF12, STN1, ZNF217, GNG2, HPS6, HECTD1, CCNT1, PCMTD2, EPOP, GJA3, PPP1R3E, LCE3A, ENDOG, HAPLN2, SLC2A11, EPCAM, MYBL2, AP1G2, CTRB2, EIF4ENIF1,
CFAP57, FRG1, ANKRD65, RNF26, ZFX, LRATD2, LAGE3, LRRC73, COQ10A, BPNT1, MT2A, IFRD2, RBSN, INHBE, THAP3, MEIOC, RBM27, ZC3H13, RARS2, RAB5C, DNAH10, TRAF2, ERBB2, TPRG1L, JMJD6,
MAPK1IP1L, COG4, UBR5, CITED4, MYBPHL, MRPL3, XYLT2, MUC6, FOXO1, SPAG5, SLC30A9, SETDB1, MRPL17, CLPX, OR4D2, DHRS4, HDHD5, MCTP1, C1orf74, NAA30, DPPA5, MYO18A, MYCBPAP, MRPS28, SEPTIN2,
TXNRD1, MRPL46, TFDP2, RNF168, MGA, PDZD4, RBP3, LSM14A, UQCRQ, TEDC2, VPS4B, CYP4F11, SCUBE3, RAB13, VCL, PPL, TMEM242, DSCC1, CIAO2A, REV3L, SLFNL1, B4GALT3, PSPC1, PTTG1, MTRFR,
DUXA, ATP8B3, PGAP6, ZNF593, ATP5MC1, NOCT, LENG1, SIGLEC11, APOBEC3H, UFL1, TNNT2, VTI1B, NDUFA5, NISCH, UXS1, THEM5, ARPP19, PTDSS1, DPH2, PRR7, HAP1, CAST, MEMO1, PRUNE1, DDX19A,
C11orf91, GALE, METTL23, FANCM, EMSY, RBM10, GPR45, TNS2, USP51, ANXA9, CYC1, H2BC18, PLA2G6, ACSL3, MTRF1L, SLC6A12, TIMMDC1, ITGB5, NAMPT, ELAVL1, MOG, SCNM1, NDUFB11, RNF223, INTS10,
TOR1AIP2, ZNF787, UBE2Q1, UBA5, AGPAT2, C6orf89, MRPL48, REEP1, TMX2, TMEM41B, TCF7L1, THOC6, SPRY1, CYP27B1, PLA2G4D, TSC2, ZNF181, CIT, HNRNPA0, TYRO3, DERL2, PIGY, H3-3B, NEMP2, C1QTNF12,
WDR48, NDUFB5, HK2, VPS4A, CLDN6, IRF2BP2, USP24, F2R, HUS1, TWNK, LDB1, PAFAH1B3, MKRN1, DPY30, FAAP100, SMIM3, FAM229A, C2orf68, BIRC6, MPV17L2, PRPF39, ARID2, PTMS, HSF1, RASA2,
MT1X, DLK2, POLH, NDUFA2, MRPS35, TCERG1, GLRX3, UBE2G2, NDUFA9, EHMT2, NDUFB4, GCN1, PRKAR1A, NUDT16L1, MAF1, FLII, HOXC10, PHF23, NDUFAF3, GPX8, NDUFA8, H2BC26, SLIRP, PRRC2A, SPMIP6,
NDUFAF4, UCHL5, DVL1, UBE2O, E2F3, MFSD1, ZNF143, KCTD10, TSSK4, SCG5, CENPX, STUB1, PSTK, NAGPA, IMPDH2, CZIB, SPATS1, UBE2J2, H1-2, SLC25A28
